Organism: Mus musculus
Source: MouseCyc, ConsensusPathDB

Genes (4):
- ENSMUSG00000108799
- Gls (glutaminase)
- Gls2 (glutaminase 2 (liver, mitochondrial))
- Glud1 (glutamate dehydrogenase 1)

Pathway: glutamine degradation I
